cellular response to fibroblast growth factor stimulus
Danio rerio, Gene Ontology annotations

Any process that results in a change in state or activity of a cell (in terms of movement, secretion, enzyme production, gene expression, etc.) as a result of an fibroblast growth factor stimulus.

Identifier: GO:0044344
Synonyms: cellular response to FGF stimulus
Parent terms: is a cellular response to growth factor stimulus; is a response to fibroblast growth factor
Child terms with annotated genes: fibroblast growth factor receptor signaling pathway (22)
Aspect: biological process
Evidence codes: IBA biological aspect of ancestor; ISS sequence or structural similarity

Genes annotated directly (2):
- ndnf (neuron-derived neurotrophic factor): involved in, ISS
- dstyk (dual serine/threonine and tyrosine protein kinase): involved in, IBA

Further genes annotated to more specific terms (22):
- churc1 (churchill domain containing 1)
- cnpy1 (canopy FGF signaling regulator 1)
- ext2 (exostosin glycosyltransferase 2)
- fgf16 (fibroblast growth factor 16)
- fgf17 (fibroblast growth factor 17)
- fgf19 (fibroblast growth factor 19)
- fgf1a (fibroblast growth factor 1a)
- fgf3 (fibroblast growth factor 3)
- fgf8a (fibroblast growth factor 8a)
- fgf8b (fibroblast growth factor 8b)
- fgfbp1a (fibroblast growth factor binding protein 1a)
- fgfr1a (fibroblast growth factor receptor 1a)
- fgfr1b (fibroblast growth factor receptor 1b)
- fgfr2 (fibroblast growth factor receptor 2)
- fgfr3 (fibroblast growth factor receptor 3)
- fgfr4 (fibroblast growth factor receptor 4)
- frs2a (fibroblast growth factor receptor substrate 2a)
- frs2b (fibroblast growth factor receptor substrate 2b)
- frs3 (fibroblast growth factor receptor substrate 3)
- gata3 (GATA binding protein 3)
- zdhhc16a (zDHHC palmitoyltransferase 16a)
- zeb2a (zinc finger E-box binding homeobox 2a)
